Transcription factor: E2F8 (E2F transcription factor 8)
Species: Homo sapiens
Database: ChEA3 tissue library, urinary
Content: genes co-expressed with the factor in samples of this tissue

Co-expressed genes (300):
PRR11, STIL, TPX2, ARHGAP11A, CKAP2L, CDCA8, SACK1D, INCENP, KIF24, FOXM1, IQGAP3, MELK, GTSE1, KIFC1, CENPO, CCNE2, CDC20, KIF20A, RACGAP1, SAP130, PLK1, RUMY3, DDIAS, SMC4, ANLN,
SKA3, TFDP1, CCNF, EIF4G1, AURKA, MKI67, KIF2C, NDC80, RRM2, KIF14, NCAPG2, TCF19, CENPA, KNSTRN, NUP62, KIF4A, CKAP5, SMPD4, CCDC15, HJURP, CEP85, MYBL2, NUP153, MCM4, BORA,
PLK4, NUP188, RHOQP1, KIF15, NCAPD2, POLR1A, DNMT1, UBQLN4, LMNB2, KIF18A, ACACA, NCAPG, CENPI, RUMY2, CDCA2, BRME1, CCNA2, RAD54L, RCC1, KIF23, ATAD2, CEP55, TOPBP1, CLSPN, NAA50,
NCAPH, BUB1, HROB, RBL1, SNX18P7, NUSAP1, TROAP, NUF2, CAD, CIP2A, RIBC2, SIGMAR1, ZWINT, CEP72, MCIDAS, POC1A, ZDHHC18, CKAP2, CCNB2, FASN, NUP50, CDKN3, ZNF367, CDCA5, SNRNP200,
HDGF, KIF11, TUBB4B, SAPCD2, NCAPD3, MED1, NAT10, VANGL1, DROSHA, OTX1, ORC1, E2F3, KNL1, E2F7, UBE3C, CHAMP1, MTFR2, SRPK1, FANCG, PABIR2, GPSM2, KPNA2, ASF1B, CHAF1A, HNRNPUL1,
LMNB1, TACC3, SLC7A1, DEK, NSD2, POM121, STK35, CDC25C, NUP98, DHX8, HMGA1P1, MASTL, SF3B4, RP11-49I11.2, TUBG1, CENPE, TAF4, MCM10, CCNB1, RCC2, RUMY1, TTK, CDKN2A, TOP2A, TP73,
UHRF1, UBE2C, PLCB3, CDCA3, PLAGL2, RP1-27O5.3, TRAIP, OCRL, DPP9, DEPDC1, ERCC6L, TTI1, NDC1, RANGAP1, CNOT1, HCFC1, SGO1, RAD51, FBXO45, SF3A1, RECQL4, DCLRE1B, INTS7, HMMR, CDCA4,
KPNB1, GINS1, RRM1, GCN1, RAVER1, H2AX, POLR1B, TICRR, DTL, ANAPC1, XPO5, DNAAF5, KMT5A, IPO4, RP11-831H9.11, ZNF296, BUB1B, SMG5, NT5DC2, MAP6D1, RAD23B, NOP9, AC004381.6, NOLC1, SRP9P1,
ECT2, UBAP2L, POLA2, ZBTB2, HMGA1, VARS1, MTA2, ZNF317, CSE1L, NOL6, RUMY4, COX6A1P2, IRAK1, SHCBP1, DSN1, TRIP13, ZNF398, CDC6, NSUN2, DAMA-236L13.20, LRRC59, PABPC4, CNOT9, TTLL12, HASPIN,
PRC1, CIT, NEIL3, EFTUD2, DIAPH3, MICALL1, MTMR1, CENPP, TYMS, ESPL1, SMC2, TUBA1C, PIGW, PTBP1, FANCA, GPD2, PABPC1, RP11-805F19.4, RAD54B, TIMELESS, PSRC1, TTF2, MCM5, CDK1, WDR76,
RAD18, TOB2P1, DBF4, SIX4, RAET1K, AC114776.1, CABLES2, TMEM201, RP11-321N4.5, CDC45, SSRP1, RWDD4P2, RFC5, C18orf54, CKS1B, FANCI, CTPS1, TRIM62, WDHD1, PIP5K1A, CCP110, MYO19, ZNF887P, R3HDM1, FOXRED2,
ADORA2B, DDX12P, C4orf46, FIRRM, SUPT16H, RP11-381E24.1, FANCE, PGM2, FBXO41, IPO5, TAF2, NACC1, ATRIP, UTP20, PTCHD3P2, LYPD6, E2F1, DCAF1, ZNF749, FOXK2, BYSL, FIGNL1, DNAJC9, RBM15B, ELF4
